Gene set: transitional cell carcinoma
Species: Homo sapiens
Database: Harmonizome dataset DISEASES Text-mining Gene-Disease Association Evidence Scores
Description: A carcinoma that derives_from transitional epithelial cells. (Human Disease Ontology, DOID_2671)
Set type: disease
Association: gene-disease associations from automated text-mining of biomedical literature
Measurement: association by text-mining

Genes (237):
ZNF135, TP53, UPK2, KRT20, SERPINB3, PCNA, SERTAD3, UPK1B, ERBB2, CNTN2, CDH1, ZNF77, KRT7, UPK3A, IFNA2, UPK1A, PTGS2, EGFR, BIRC5, HPD, TICAM2, ENO2, CDKN2A, IL2, LRRN4,
DLGAP5, HEPACAM, DAPK1, GSTP1, MKI67, GSTM1, FN1, PRRC2C, IFNA1, HRAS, MSH2, KLK3, CCND1, ACP3, MDM2, SYP, FGFR3, MMP9, CD44, KRT8, NLRP8, RAB26, GSTA1, UPK3B, GSTT1,
GSTT4, PLAU, FGF2, GSTA3, GSTA2, GSTA4, ZNF189, CD226, LZTS1, MAGEA8, PLAAT4, PSCA, KRTAP11-1, CDIPT, HBA2, STK10, HBA1, RASSF1, MMP2, FHIT, MLH1, DNTT, KRT5, ABCA3, OTOA,
FUT4, PTHLH, HMBS, KRT34, GSTM3, APP, KRT19, ANKRD6, NEU2, BCL2, TYMP, HIF1A, ELAVL3, THBD, CHD6, FAXDC2, CDKN1A, C3orf18, IGLV5-52, ERBB3, CTSD, PDPN, KRT14, DACT1, DAP,
NLRP10, RASSF6, APAF1, CSH1, PIDD1, TERT, CTSB, CXCL8, SERTAD1, BAX, CSH2, CHGA, ALPG, ALPP, ALPL, PRB2, EIF3A, POLK, TGFB1, KRT13, HBEGF, NFU1, ANXA5, NUMA1, CD68,
AMFR, ANKRD11, SAT1, CTAGE1, LIPI, ACRBP, IFNA21, MIB1, ABCB1, TIMP2, KRT18, CD27, SRL, SLC4A4, CAPG, IFNA17, CSF2, BSG, NAT2, ABCC3, RASSF3, SOX4, CA9, ERBB4, MAGEA12,
RACGAP1, CASP3, PTGS1, NCAM1, PTGES, AR, PAX2, OPLAH, MVP, DMBT1, RYK, RIOX2, NLRP2, GPI, DNMT1, SPINK1, MT1E, XRCC1, MSLN, ESPL1, IL3, TRPM5, ADD2, GSTM2, CSF3,
SULT1A1, WT1, PTEN, GAPDH, PNN, PLG, PAX5, CDK5R1, ODC1, MCM2, MZF1, MCRIP2, PTTG1, CSF1R, IL7R, AFP, EP400, SMUG1, TBXAS1, MSH6, VEGFA, TRAF3, DLK1, CD4, TIMP1,
PCDH10, REEP5, CFH, HOXC6, CDKN1B, B3GAT1, SERPINB6, ERV3-1, CYP1A2, IGLV9-49, DNA2, RB1, ICAM1, CD1A, MMP1, F8, CEACAM1, PDGFRA, PTGER4, HLA-A, STAG2, NBPF10, CD6, FOLH1, KERA,
PTGES2, TMEM245, DNMT3B, ACTB, PTER, MT1G, STIL, SLC46A1, DCXR, LYZ, LTA, IGF2
